Gene set: GOMF_HISTONE_H3_READER_ACTIVITY
Species: Mus musculus
Database: MSigDB 2026.2.Mm, GO molecular function
Description: histone H3 reader activity
Exact source: GO:0140006

Members (89):
Cbx5 Setdb1 Phf1 Dnmt1 Suz12 Ing5 Suv39h2 Gm20830 Spin2g Morc4 Pou5f1 Chd8 Chd1 Morc3 Atrx Gm20825 Gm20873 Il6 Cbx3 Suv39h1 Fmr1 Gm20914 Yeats4 Zmynd11 Brd7
Uhrf1 Chd5 Spin2e Ing4 Cbx2 Ssty1 Zmynd8 Mtf2 Hltf Fgf2 Gm21719 Zcwpw2 Cbx8 Sgf29 Spin1 Cbx1 Tdrd3 Cbx4 Gm20834 Dpf2 Gm20821 Dppa3 Gm20918 Cdyl Rag2
Brd3 Tnf Pygo1 Brd4 Kmt2e Mphosph8 Spin2d Tnrc18 Gm20815 Cbx7 Cdyl2 Gm28171 Msh6 Zcwpw1 Pwwp2a Wdr5 Taf3 Taf1 Gm21854 Ing2 Gm21310 Ing3 Phf13 Ing1 Spin2c
Gm21812 Lrwd1 Cxxc1 Phf8 H1f2 Spin4 Mllt3 Hdgfl2 Taf7 Spin2f Trim24 Phf19 Gm21118 Phf2
